PTGIS (Homo sapiens): relations recorded in curated interaction databases

PTGIS interacts with APP (BioGRID) [PMID 21832049]; CAV1 (BioGRID) [PMID 11339822]; FANCD2 (BioGRID) [PMID 31180492]; PTGS1 (BioGRID) [PMID 21035466]; PTGS2 (BioGRID) [PMID 21035466]; VIM (IntAct/BioGRID) [PMID 30021884].